# GO0009950 dorsal ventral axis specification

Organism: Mus musculus
Source: miEAA, miRWalk GO mature

microRNAs (10):
mmu-let-7b-5p mmu-miR-122-5p mmu-miR-124-3p mmu-miR-15a-5p mmu-miR-181a-5p mmu-miR-200a-3p mmu-miR-26a-5p mmu-miR-324-3p mmu-miR-7b-5p mmu-miR-9-5p
